positive regulation of tumor necrosis factor production (GO:0032760)
Homo sapiens, miEAA, GO Annotations mature

microRNAs (4):
hsa-miR-144-3p, hsa-miR-206, hsa-miR-27b-3p, hsa-miR-657
